GO term: positive regulation of sclerotome development
Species: Mus musculus
Database: Gene Ontology annotations
Description: Any process that increases the rate, frequency, or extent of the progression of the sclerotome over time, from its initial formation to the mature structure. The sclerotome is the portion of the somite that will give rise to a vertebra.
Identifier: GO:0061189
Parent terms: is a positive regulation of developmental process; is a regulation of sclerotome development
Regulates: positively regulates sclerotome development
Aspect: biological process
Evidence codes: IEA electronic annotation; ISO sequence orthology

Genes annotated directly (1):
- Shh (sonic hedgehog signaling molecule): involved in, IEA; ISO
